Organism: Danio rerio
Source: FishEnrichr library GO Biological Process GeneRIF Predicted zscore
Set type: genes predicted for the term from their co-expression with genes already linked to it

Genes (98):
ajuba, alcamb, apela, arf1, arf5, cav3, ccndx, cdh2, cdk1, cdkn1ca, cdx4, celf1, cemip2, cers2b, col18a1a, crabp2a, crabp2b, cyp26c1, cyp2aa9, dbx1b, dhfr, dla, dld, dpy30, efemp2a,
efnb2b, eif1axb, elavl1a, ewsr1a, fbl, fgf3, fgf4, fgf8a, foxc1a, foxd3, foxi1, frem1b, fzd7a, gar1, gbx2, gli2a, gpc4, greb1, hdac1, her1, her8a, hes3, hes6, hoxb1a, hoxc9a,
hoxd4a, hspb1, igf2bp1, jam3b, lama1, lamb1a, meis3, meox1, metap2b, msgn1, myf5, naca, neurog1, nkx2.7, nkx6-2, nog1, nolc1, nop10, olig4, paics, pbx4, pcna, pes1, plod1a, prps1a,
rarab, rax, ripply1, rpl36, ruvbl2, ryk, sae1, sec31a, selenoh, selenon, six1b, smarca4a, smo, sox21a, sp9, ssrp1a, sulf1, unc45b, utp25, vangl2, wnt5b, yap1, ybx1

Set: regulation of myotube differentiation (GO:0010830)
